# PD169468

Organism: Homo sapiens
Source: Probes & Drugs

Targets (19):
- PSMB9 (proteasome 20S subunit beta 9): biochemical pActivity 7.5
- PSMB1 (proteasome 20S subunit beta 1): biochemical pActivity 7.5
- PSMB4 (proteasome 20S subunit beta 4): biochemical pActivity 7.5
- PSMB3 (proteasome 20S subunit beta 3): biochemical pActivity 7.5
- PSMA4 (proteasome 20S subunit alpha 4): biochemical pActivity 7.5
- PSMA2 (proteasome 20S subunit alpha 2): biochemical pActivity 7.5
- PSMB5 (proteasome 20S subunit beta 5): biochemical pActivity 7.5
- PSMA7 (proteasome 20S subunit alpha 7): biochemical pActivity 7.5
- PSMB10 (proteasome 20S subunit beta 10): biochemical pActivity 7.5
- PSMA1 (proteasome 20S subunit alpha 1): biochemical pActivity 7.5
- PSMA8 (proteasome 20S subunit alpha 8): biochemical pActivity 7.5
- PSMA5 (proteasome 20S subunit alpha 5): biochemical pActivity 7.5
- PSMB2 (proteasome 20S subunit beta 2): biochemical pActivity 7.5
- PSMB11 (proteasome subunit beta 11): biochemical pActivity 7.5
- PSMA6 (proteasome 20S subunit alpha 6): biochemical pActivity 7.5
- PSMA3 (proteasome 20S subunit alpha 3): biochemical pActivity 7.5
- PSMB8 (proteasome 20S subunit beta 8): biochemical pActivity 7.5
- PSMB7 (proteasome 20S subunit beta 7): biochemical pActivity 7.5
- PSMB6 (proteasome 20S subunit beta 6): biochemical pActivity 7.5
